Simian virus 5 (isolate canine/CPI+): curated Gene Ontology annotations
Source: UniProt-GOA
Evidence codes: ISS sequence or structural similarity

exo-alpha-sialidase activity (molecular function, GO:0004308)
- HN (Hemagglutinin-neuraminidase): enables, ISS
